# PMC4008712 F1

Organism: Homo sapiens
Source: Enrichr library PFOCR Pathways 2023
Set type: genes read from a pathway figure of a published paper
Resource: https://pfocr.wikipathways.org/

Genes (11):
AKT2, ARAF, CBL, GRB2, HK3, IRS1, MAP2K2, MAPK1, MKNK2, SOCS1, SREBF1

Study: PMC4008712
